Organism: Rattus norvegicus
Source: Gene Ontology annotations
Aspect: biological process
Further genes annotated only to more specific terms: 441
Evidence codes: IBA biological aspect of ancestor; IDA direct assay; IEP expression pattern; IMP mutant phenotype; ISO sequence orthology; ISS sequence or structural similarity

Genes annotated directly (57):
- Abca2 (ATP binding cassette subfamily A member 2): involved in, ISS; ISO
- Abcb1b (ATP-binding cassette, sub-family B member 1B): involved in, IEP PMID:16483613
- Abcc2 (ATP binding cassette subfamily C member 2): involved in, IEP PMID:16483613
- Acaa1a (acetyl-CoA acyltransferase 1A): involved in, IDA PMID:9101583
- Acr (acrosin): involved in, IDA PMID:9838878
- Acsl6 (acyl-CoA synthetase long-chain family member 6): involved in, IEP PMID:11118002
- Acta1 (actin, alpha 1, skeletal muscle): involved in, IEP PMID:14993121
- Adra1b (adrenoceptor alpha 1B): involved in, IMP PMID:12818703
- Ar (androgen receptor): involved in, IEP PMID:2644508
- Arg1 (arginase 1): involved in, IEP PMID:9688877
- Asl (argininosuccinate lyase): involved in, IEP PMID:9688877
- Ass1 (argininosuccinate synthase 1): involved in, IEP PMID:9688877
- Axin2 (axin 2): involved in, IEP PMID:22152883
- Ca2 (carbonic anhydrase 2): involved in, IEP PMID:1903702
- Ca4 (carbonic anhydrase 4): involved in, IEP PMID:10569998
- Cckar (cholecystokinin A receptor): involved in, IEP PMID:16786113
- Ccnd1 (cyclin D1): involved in, IEP PMID:15975997
- Ccne1 (cyclin E1): involved in, IEP PMID:16273211
- Col1a1 (collagen type I alpha 1 chain): involved in, IEP PMID:21842416
- Cps1 (carbamoyl-phosphate synthase 1): involved in, IEP PMID:9688877
- Cyp11a1 (cytochrome P450, family 11, subfamily a, polypeptide 1): involved in, IEP PMID:19961867
- Cyp17a1 (cytochrome P450, family 17, subfamily a, polypeptide 1): involved in, IEP PMID:19961867
- Cyp1b1 (cytochrome P450, family 1, subfamily b, polypeptide 1): involved in, IEP PMID:12704664
- Dab2 (DAB adaptor protein 2): involved in, IMP PMID:9681506
- Drd1 (dopamine receptor D1): involved in, IEP PMID:18809391
- Drd4 (dopamine receptor D4): involved in, IEP PMID:18809391
- Fos (Fos proto-oncogene, AP-1 transcription factor subunit): involved in, IEP PMID:21948387
- Gc (vitamin D binding protein): involved in, IEP PMID:217634
- H19 (H19 imprinted maternally expressed transcript): involved in, IEP PMID:15525575
- Hsd11b2 (hydroxysteroid 11-beta dehydrogenase 2): involved in, IEP PMID:18032797
- Hsd17b3 (hydroxysteroid (17-beta) dehydrogenase 3): involved in, IEP PMID:19961867
- Hsd17b4 (hydroxysteroid (17-beta) dehydrogenase 4): involved in, IEP PMID:25603467
- Idh1 (isocitrate dehydrogenase (NADP(+)) 1): involved in, IDA PMID:8349575
- Igf1 (insulin-like growth factor 1): involved in, IEP PMID:15917159
- Igfbp2 (insulin-like growth factor binding protein 2): involved in, IEP PMID:10842239
- Jun (Jun proto-oncogene, AP-1 transcription factor subunit): involved in, IEP PMID:21948387; IBA
- Junb (JunB proto-oncogene, AP-1 transcription factor subunit): involved in, IBA
- Jund (JunD proto-oncogene, AP-1 transcription factor subunit): involved in, IBA
- Lox (lysyl oxidase): involved in, IDA PMID:12488341
- Maob (monoamine oxidase B): involved in, IDA PMID:18539264
- Mapk8 (mitogen-activated protein kinase 8): involved in, IEP PMID:14512437
- Mdm2 (MDM2 proto-oncogene): involved in, IEP PMID:17000718
- Oga (O-GlcNAcase): involved in, IEP PMID:19139380
- Oxt (oxytocin/neurophysin I prepropeptide): involved in, IEP PMID:12588901
- Oxtr (oxytocin receptor): involved in, IMP PMID:12588901
- Paqr8 (progestin and adipoQ receptor family member 8): involved in, IBA
- Ppp1r9b (protein phosphatase 1, regulatory subunit 9B): involved in, IEP PMID:20399784
- Rbbp7 (RB binding protein 7, chromatin remodeling factor): involved in, IEP PMID:11682629
- Serpina7 (serpin family A member 7): involved in, IEP PMID:8597480
- Spp1 (secreted phosphoprotein 1): involved in, IDA PMID:11250650
- Srd5a2 (steroid 5 alpha-reductase 2): involved in, IEP PMID:16076027
- Sst (somatostatin): involved in, IEP PMID:18421448
- Star (steroidogenic acute regulatory protein): involved in, IEP PMID:19961867
- Tgfbr2 (transforming growth factor, beta receptor 2): involved in, IEP PMID:9144876
- Th (tyrosine hydroxylase): involved in, IEP PMID:11883789
- Ucp3 (uncoupling protein 3): involved in, IEP PMID:12659879
- Ugt1a1 (UDP glucuronosyltransferase family 1 member A1): involved in, IEP PMID:11086234

Genes annotated directly: acts upstream of or within, ISO (8):
Adh1c Bcl2 Errfi1 Gnrh1 Hmgb2 Hmgb2l1 Hmgb2l2 Tbl1x

GO term: response to steroid hormone
Any process that results in a change in state or activity of a cell or an organism (in terms of movement, secretion, enzyme production, gene expression, etc.) as a result of a steroid hormone stimulus.
Identifier: GO:0048545
Synonyms: response to steroid hormone stimulus
Parent terms: is a response to hormone; is a response to lipid
Child terms with annotated genes: response to corticosteroid (368); response to progesterone (81); cellular response to steroid hormone stimulus (214)
